THIOPENTAL SODIUM
Homo sapiens, DSigDB

Evidence: text mining of abstracts

Genes named with it (4):
- ARSA (arylsulfatase A): PMID 24520741, 24923372, 20661353, 21772683, 21696933, 20700429
- FEZF1 (FEZ family zinc finger 1): PMID 22991799, 20736231, 22991811, 25098146, 22314455
- SGSM3 (small G protein signaling modulator 3): PMID 21826832, 22464864, 21804705, 22063374, 23601256, 24565122
- SLC7A1 (solute carrier family 7 member 1): PMID 22428761, 24368942, 20370458, 23377804, 24695809, 20080244
